Organism: Homo sapiens
Source: Enrichr library DisGeNET
Set type: genes associated with a disease
Resource: https://www.disgenet.org

Genes (137):
ACE, ACE2, ACKR4, ACP1, AGTR1, AHR, ALPG, APOE, AR, ARNT, ASPH, CD163, CD164, CD226, CD68, CD69, CD7, CD82, CD84, CD8A, CEACAM1, CEACAM5, CEACAM6, CHIA, COL13A1,
COL1A1, COL1A2, COL4A6, COL5A1, COL5A2, COL6A1, COL6A3, COL9A2, CRISP3, CSF3, CSRNP3, CXCL10, CYP1A1, CYP1B1, CYP24A1, DHFR, DIAPH2-AS1, ECM1, ECM2, EMP1, FETUB, FGA, FGB, FGF7, FGG,
FLRT3, FN1, FST, GLS, GNLY, GPHN, HABP2, HLA-G, HSD17B1, IFI35, IFI44, IFI6, IFNA10, IGF1, IGF2, IGFBP1, IGFBP3, IGFBP6, IL11, IL12B, IL16, IL1B, IL1RN, IL20RA, IL24,
IL5RA, IL6, IL9, INHA, ITGB3, ITGB4, ITGB6, JAK2, KIR2DL1, KIR2DL2, KLK10, LAMA4, LGALS14, LGALS3, LIF, MAP2, MAPRE3, MBL2, MGAT2, MGP, MMP11, MMP12, MMP15, MMP19, MMP26,
MMP7, MTHFR, MUC4, NCAM1, NCR1, NCR2, NCR3, NOS3, PAEP, PAPPA, PCDHA3, PGF, PGR, POMC, PRLR, PTGIS, PTHLH, RBP4, SDF2L1, SERPINB3, SERPINB4, SERPINE1, SPAG5, SST, TFRC,
TGFB1, TGFBI, TGFBR1, TIMP2, TIMP3, TNFRSF1A, TNFSF10, TNFSF13, TNR, TRAF1, TYMS, XIST

Gene set: Spontaneous abortion
